regulation of MAPK cascade
Xenopus laevis, Gene Ontology annotations

Any process that modulates the frequency, rate or extent of signal transduction mediated by the MAP kinase (MAPK) cascade.

Identifier: GO:0043408
Synonyms: regulation of MAP kinase cascade; regulation of MAP kinase kinase kinase cascade; regulation of MAPKKK cascade; regulation of mitogen activated protein kinase cascade; regulation of mitogen activated protein kinase kinase kinase cascade; regulation of mitogen-activated protein kinase cascade
Parent terms: is a regulation of intracellular signal transduction
Regulates: regulates MAPK cascade
Child terms with annotated genes: regulation of stress-activated MAPK cascade (6); negative regulation of MAPK cascade (8); positive regulation of MAPK cascade (54); regulation of JNK cascade (27); regulation of ERK1 and ERK2 cascade (10); regulation of ERK5 cascade (1); regulation of p38MAPK cascade (3)
Aspect: biological process
Evidence codes: IEA electronic annotation

Genes annotated directly (3):
- npffr2.L (neuropeptide FF receptor 2 L homeolog): acts upstream of or within, IEA
- npffr2.S (neuropeptide FF receptor 2 S homeolog): acts upstream of or within, IEA
- traf2.L (TNF receptor associated factor 2 L homeolog): acts upstream of or within, IEA

Further genes annotated to more specific terms (70):
- aida.L (axin interactor, dorsalization associated L homeolog)
- aida.S (axin interactor, dorsalization associated S homeolog)
- axin1.L (axin 1 L homeolog)
- cartpt.L (CART prepropeptide L homeolog)
- cartptl.L (CART prepropeptide like L homeolog)
- cartptl.S (CART prepropeptide like S homeolog)
- cd81.L (CD81 protein L homeolog)
- crkl.L (v-crk avian sarcoma virus CT10 oncogene homolog-like L homeolog)
- crkl.S (v-crk avian sarcoma virus CT10 oncogene homolog-like S homeolog)
- dact1.L (dishevelled-binding antagonist of beta-catenin 1 L homeolog)
- dusp1.L (dual specificity phosphatase 1 L homeolog)
- dusp1.S (dual specificity phosphatase 1 S homeolog)
- dusp10.L (dual specificity phosphatase 10, gene 1 L homeolog)
- dusp10.S (dual specificity phosphatase 10, gene 1 S homeolog)
- eda2r.L (ectodysplasin A2 receptor L homeolog)
- edar.L (ectodysplasin A receptor L homeolog)
- edar.S (ectodysplasin A receptor S homeolog)
- ephb1.S (EPH receptor B1 S homeolog)
- ern1.L (endoplasmic reticulum to nucleus signaling 1 L homeolog)
- ern1.S (endoplasmic reticulum to nucleus signaling 1 S homeolog)
- ern2.L (endoplasmic reticulum to nucleus signaling 2 L homeolog)
- ern2.S (endoplasmic reticulum to nucleus signaling 2 S homeolog)
- fgf13.L (fibroblast growth factor 13 L homeolog)
- flcn.S (folliculin S homeolog)
- fzd4.S (frizzled class receptor 4 S homeolog)
- gadd45g.L (growth arrest and DNA damage inducible gamma L homeolog)
- gadd45g.S (growth arrest and DNA damage inducible gamma S homeolog)
- garem1.L (GRB2 associated regulator of MAPK1 subtype 1 L homeolog)
- garem1.S (GRB2 associated regulator of MAPK1 subtype 1 S homeolog)
- gpr37.L (G protein-coupled receptor 37 (endothelin receptor type B-like) L homeolog)
- gpr37.S (G protein-coupled receptor 37 (endothelin receptor type B-like) S homeolog)
- gpr37l1.S (G protein-coupled receptor 37 like 1 S homeolog)
- lamtor1.S (late endosomal/lysosomal adaptor, MAPK and MTOR activator 1 S homeolog)
- lpar1.L (lysophosphatidic acid receptor 1 L homeolog)
- lpar1.S (lysophosphatidic acid receptor 1 S homeolog)
- mak.L (male germ cell associated kinase L homeolog)
- map2k1.L (mitogen-activated protein kinase kinase 1 L homeolog)
- map2k1.S (mitogen-activated protein kinase kinase 1 S homeolog)
- map2k7.L (mitogen-activated protein kinase kinase 7 L homeolog)
- map2k7.S (mitogen-activated protein kinase kinase 7 S homeolog)
- map3k10.L (mitogen-activated protein kinase kinase kinase 10 L homeolog)
- map3k7.L (mitogen-activated protein kinase kinase kinase 7 L homeolog)
- map3k7.S (mitogen-activated protein kinase kinase kinase 7 S homeolog)
- mapk8ip2.L (mitogen-activated protein kinase 8 interacting protein 2 L homeolog)
- mapk8ip2.S (mitogen-activated protein kinase 8 interacting protein 2 S homeolog)
- meis3.L (Meis homeobox 3 L homeolog)
- meis3.S (Meis homeobox 3 S homeolog)
- MGC145330.L (uncharacterized protein MGC145330 L homeolog)
- MGC145330.S (uncharacterized protein MGC145330 S homeolog)
- pde8a.L (phosphodiesterase 8A L homeolog)
- pde8a.S (phosphodiesterase 8A S homeolog)
- pik3r5.S (phosphoinositide-3-kinase regulatory subunit 5 S homeolog)
- rell1.L (RELT-like 1 L homeolog)
- rell1.S (RELT-like 1 S homeolog)
- rell2.L (RELT-like 2 L homeolog)
- sack1d.L (scaffolding CK1 anchoring protein D L homeolog)
- sh3rf1.S (SH3 domain containing ring finger 1 S homeolog)
- spdyc.L (speedy/RINGO cell cycle regulator family member C L homeolog)
- spdyc.S (speedy/RINGO cell cycle regulator family member C S homeolog)
- taok1.L (TAO kinase 1 L homeolog)
- taok1.S (TAO kinase 1 S homeolog)
- taok2.L (TAO kinase 2 L homeolog)
- taok3.L (TAO kinase 3 L homeolog)
- tlr3.L (toll like receptor 3 L homeolog)
- tnfrsf19.L (tumor necrosis factor receptor superfamily member 19 L homeolog)
- tnfrsf19.S (tumor necrosis factor receptor superfamily member 19 S homeolog)
- traf4.L (TNF receptor associated factor 4 L homeolog)
- wnt11.S (Wnt family member 11 S homeolog)
- wnt11b.L (wingless-type MMTV integration site family, member 11B L homeolog)
- ywhaz.L (tyrosine 3-monooxygenase/tryptophan 5-monooxygenase activation protein zeta L homeolog)
